microRNA set: establishment of endothelial barrier (GO:0061028)
Species: Mus musculus
Database: miEAA, GO Annotations indirect mature

microRNAs (44):
mmu-miR-362-3p mmu-miR-199a-5p mmu-miR-324-3p mmu-miR-706 mmu-miR-466l-5p mmu-miR-17-5p mmu-miR-3475-3p mmu-miR-1942 mmu-miR-181a-5p mmu-miR-5114 mmu-miR-669f-3p mmu-miR-124-3p mmu-miR-3077-3p mmu-miR-1933-3p mmu-miR-3074-2-3p mmu-miR-466i-5p mmu-miR-133a-3p mmu-miR-431-5p mmu-miR-297a-5p mmu-miR-301b-3p mmu-miR-5133 mmu-miR-1912-3p mmu-miR-425-5p mmu-miR-669e-5p mmu-miR-3471
mmu-miR-149-5p mmu-miR-329-3p mmu-miR-34b-5p mmu-miR-495-3p mmu-miR-377-3p mmu-miR-342-3p mmu-let-7b-5p mmu-miR-466q mmu-miR-122-5p mmu-miR-1966-5p mmu-miR-1943-5p mmu-miR-466d-5p mmu-miR-362-5p mmu-miR-1194 mmu-miR-15a-5p mmu-miR-7b-5p mmu-miR-466k mmu-miR-677-5p mmu-miR-1192
